Gene list: negative regulation of chemotaxis
Species: Homo sapiens
Database: Harmonizome dataset GO Biological Process Annotations 2025
Description: Any process that stops, prevents, or reduces the frequency, rate or extent of the directed movement of a motile cell or organism in response to a specific chemical concentration gradient. (Gene Ontology, GO_0050922)
Link: http://amigo.geneontology.org/amigo/term/GO:0050922
Set type: biological process
Association: gene-biological process associations from curated gene annotations
Measurement: association by literature curation

Genes (13):
AIF1, ANGPT2, CORO1B, DUSP3, ELANE, NOTCH1, PTPN2, ROBO1, ROBO2, SEMA5A, SLC48A1, SLIT2, THBS1
